# Cockayne syndrome type 2 ORPHA:90322

Organism: Homo sapiens
Source: Enrichr library Orphanet Augmented 2021
Set type: genes associated with a disease
Resource: http://www.orphadata.org/

Genes (103):
- C5orf34 (chromosome 5 open reading frame 34)
- PRIM2 (DNA primase subunit 2)
- TAF2 (TATA-box binding protein associated factor 2)
- ZNF17 (zinc finger protein 17)
- ECD (ecdysoneless cell cycle regulator)
- ERCC8 (ERCC excision repair 8, CSA ubiquitin ligase complex subunit)
- CENPI (centromere protein I)
- ZRANB3 (zinc finger RANBP2-type containing 3)
- PMS1 (PMS1 homolog 1, mismatch repair system component)
- CEP57L1 (centrosomal protein 57 like 1)
- ZBED6 (zinc finger BED-type containing 6)
- TTC27 (tetratricopeptide repeat domain 27)
- CEP128 (centrosomal protein 128)
- NUDT13 (nudix hydrolase 13)
- BMS1P4 (BMS1 pseudogene 4)
- GLMN (glomulin)
- POFUT3 (protein O-fucosyltransferase 3)
- ZNF749 (zinc finger protein 749)
- PMS2P4 (PMS1 homolog 2, mismatch repair system component pseudogene 4)
- ALG10 (ALG10 alpha-1,2-glucosyltransferase)
- DNAJC24 (DnaJ heat shock protein family (Hsp40) member C24)
- CCNH (cyclin H)
- ZNF699 (zinc finger protein 699)
- CENPL (centromere protein L)
- PIBF1 (progesterone immunomodulatory binding factor 1)
- CIP2A (cellular inhibitor of PP2A)
- ZNF280C (zinc finger protein 280C)
- ANAPC10 (anaphase promoting complex subunit 10)
- ATR (ATR checkpoint kinase)
- HDAC8 (histone deacetylase 8)
- SRFBP1 (serum response factor binding protein 1)
- BRCA2 (BRCA2 DNA repair associated)
- ZNF573 (zinc finger protein 573)
- ERCC4 (ERCC excision repair 4, endonuclease catalytic subunit)
- POP1 (POP1 ribonuclease P/MRP subunit)
- HUS1 (HUS1 checkpoint clamp component)
- PRMT3 (protein arginine methyltransferase 3)
- MSH3 (mutS homolog 3)
- PALB2 (partner and localizer of BRCA2)
- WRN (WRN RecQ like helicase)
- ZNF805 (zinc finger protein 805)
- ZNF221 (zinc finger protein 221)
- ERCC6 (ERCC excision repair 6, chromatin remodeling factor)
- MTBP (MDM2 binding protein)
- ERCC6L2 (ERCC excision repair 6 like 2)
- ZMYM1 (zinc finger MYM-type containing 1)
- SNAPC1 (small nuclear RNA activating complex polypeptide 1)
- ZNF283 (zinc finger protein 283)
- KIAA1586 (KIAA1586)
- SHQ1 (SHQ1, H/ACA ribonucleoprotein assembly factor)
- UBE3D (ubiquitin protein ligase E3D)
- TEFM (transcription elongation factor, mitochondrial)
- WDR36 (WD repeat domain 36)
- FANCB (FA complementation group B)
- OTUD6B (OTU deubiquitinase 6B)
- PARGP1 (PARG pseudogene 1)
- ZNF543 (zinc finger protein 543)
- UTP15 (UTP15 small subunit processome component)
- RPGRIP1L (RPGRIP1 like)
- CCDC15 (coiled-coil domain containing 15)
- GTF2H3 (general transcription factor IIH subunit 3)
- POMK (protein O-mannose kinase)
- TAF1A (TATA-box binding protein associated factor, RNA polymerase I subunit A)
- UTP25 (UTP25 small subunit processome component)
- ERCC1 (ERCC excision repair 1, endonuclease non-catalytic subunit)
- SPRTN (SprT-like N-terminal domain)
- BMS1P2 (BMS1 pseudogene 2)
- TBC1D19 (TBC1 domain family member 19)
- ASCC3 (activating signal cointegrator 1 complex subunit 3)
- GEMIN2 (gem nuclear organelle associated protein 2)
- LTN1 (listerin E3 ubiquitin protein ligase 1)
- WDR3 (WD repeat domain 3)
- SUV39H2 (SUV39H2 histone lysine methyltransferase)
- DDX10 (DEAD-box helicase 10)
- ZCCHC4 (zinc finger CCHC-type containing 4)
- RAD51B (RAD51 paralog B)
- RAD18 (RAD18 E3 ubiquitin protein ligase)
- MAK16 (MAK16 homolog)
- KLHL11 (kelch like family member 11)
- AP4E1 (adaptor related protein complex 4 subunit epsilon 1)
- RTTN (rotatin)
- ZNF460 (zinc finger protein 460)
- STAG3L4 (STAG3 cohesin complex component like 4 (pseudogene))
- HEATR1 (HEAT repeat containing 1)
- SACS (sacsin molecular chaperone)
- NOC3L (NOC3 like DNA replication regulator)
- INTS7 (integrator complex subunit 7)
- TAF1B (TATA-box binding protein associated factor, RNA polymerase I subunit B)
- POLH (DNA polymerase eta)
- CEP170P1 (centrosomal protein 170 pseudogene 1)
- H2AC12 (H2A clustered histone 12)
- POLR3B (RNA polymerase III subunit B)
- B3GALNT2 (beta-1,3-N-acetylgalactosaminyltransferase 2)
- SLC25A51 (solute carrier family 25 member 51)
- PMS2 (PMS1 homolog 2, mismatch repair system component)
- FANCM (FA complementation group M)
- NUDCD1 (NudC domain containing 1)
- GSTCD (glutathione S-transferase C-terminal domain containing)
- AFG2A (AAA ATPase AFG2A)
- RBL1 (RB transcriptional corepressor like 1)
- INVS (inversin)
- MNAT1 (MNAT1 component of CDK activating kinase)
- STAM (signal transducing adaptor molecule)
